Organism: Homo sapiens
Source: Enrichr library GWAS Catalog 2025
Set type: genes mapped to variants associated with a trait
Resource: https://www.ebi.ac.uk/gwas

Genes (15):
- ATG4C (autophagy related 4C cysteine peptidase)
- BARX2 (BARX homeobox 2)
- CAMK1D (calcium/calmodulin dependent protein kinase ID)
- DDHD1 (DDHD domain containing 1)
- EPHA5 (EPH receptor A5)
- EPHX1 (epoxide hydrolase 1)
- FCGR2B (Fc gamma receptor IIb)
- FCGR3B (Fc gamma receptor IIIb)
- FCRLA (Fc receptor like A)
- HIPK2 (homeodomain interacting protein kinase 2)
- SCARB1 (scavenger receptor class B member 1)
- SRRM4 (serine/arginine repetitive matrix 4)
- SUDS3 (SIN3A corepressor complex component SDS3)
- TMX1 (thioredoxin related transmembrane protein 1)
- TRIM9 (tripartite motif containing 9)

Gene set: RESPONSE TO CYCLOPHOSPHAMIDE IN SYSTEMIC LUPUS ERYTHEMATOSUS WITH LUPUS NEPHRITIS
